Organism: Homo sapiens
Source: Enrichr library DepMap CRISPR GeneDependency CellLines 2023
Set type: genes whose CRISPR knockout reduces the fitness of a cancer cell line
Resource: https://depmap.org/

Genes (244):
PPP6C, LCE1B, LRRC37B, OR10C1, AK2, BCAR1, NUP58, PPP2R2A, NKX2-1, CTDNEP1, EMC4, STARD7, ZNHIT1, CRYGD, ASPM, FANCM, RAB7A, WAC, TPRKB, POLE3, UFL1, ZNF622, RNASEH2A, PDZK1IP1, ARMC6,
CNOT2, HNRNPA2B1, MYBL1, TIPARP, SEPHS2, CIRSR, TWF1, RMI2, TAF13, DRAP1, GOLGA6L6, SDC1, MIX23, GJA3, GATAD2A, FZR1, OR4C46, ADAT3, BAP1, PF4, SAMHD1, TSEN34, FGFR1OP2, LST1, VPS36,
UFM1, SCNM1, ITGB5, DPH2, ELMO2, CHTF18, DIAPH3, RNF40, NFRKB, OR1E2, KCNJ9, TUBB4B, YPEL1, C3orf38, FERMT2, EHMT2, ZNF284, TRNAU1AP, PDCD5, NUTM2A, TSPYL5, PRPF39, RAB6A, TNNT2, ANAPC13,
METTL15, CAV2, PTAR1, TMT1A, LCMT1, YEATS2, TEFM, FBLIM1, LENG1, WDR73, MTX2, PRCC, ORC3, BRD2, BTAF1, MTA2, PDCL3, GPI, CCDC184, DLX5, GP1BB, COG2, CNN2, CACNB3, CCDC93,
NACA2, ICE2, KRAS, ESCO2, UBE2V1, PTK2, ISCA1, EPS8L3, SHLD2, DMKN, UBA5, ZC3H13, NFATC2IP, VPS45, ASIC1, WWTR1, NFE2L3, TROAP, SLC25A28, PALB2, BRAT1, BLTP2, ATP6V0E1, VPS52, MCMBP,
ZC3H10, SPTSSA, MEAF6, PHF12, COIL, DCTN1, ZNF236, PRRC2A, POLE4, LCE3C, INTS15, JUN, UBIAD1, ARPC2, SULT1A1, COG6, COASY, FKBP8, DNAJA1, PRUNE1, ATF7, LEMD2, ITGAV, POLR1G, FAF2,
CADM4, NCKAP1, OR51I2, LENG8, BCAP31, LYSMD1, PRAMEF18, STXBP3, CLCC1, CPAMD8, NPB, HJV, YME1L1, TXNRD1, FOXM1, NSMCE1, RBSN, ZBTB7A, AVPR1A, FLII, KLF16, EAF1, MIMS1, FAM25A, POTEH,
INTS13, SSBP3, MBLAC1, CDC25B, MEN1, USP17L10, FAM50A, UFC1, PCNX3, MT1G, KDM8, BTBD17, FANCI, CSDE1, CHTF8, VKORC1L1, SLC39A10, USE1, TBC1D10C, PPP6R3, CWC25, CYB5R4, TOX4, ASZ1, STX4,
TMEM230, USP18, GAB1, NSMCE2, STAMBP, FOSL1, DROSHA, RNASEH2C, KIF14, RICTOR, GMNN, ZFP36L1, KCTD5, FCHO2, IGLON5, TRMT6, RANBP1, VPS16, CDK6, FITM2, PTPN1, MRE11, MRPL50, TLN1, HUS1,
UBR5, COG7, DICER1, NFYA, SPAG5, IER3IP1, ARMC5, IMMT, INTS14, PMVK, RAB18, SFTA2, MMGT1, TXNDC17, H3-3B, C9orf78, PKN2, SLMAP, SNRNP48

Set: Hs 746T
